spermatid development (GO:0007286)
Caenorhabditis elegans, WormEnrichr library GO Biological Process 2018

Set type: genes annotated to a Gene Ontology biological process

Genes (12):
- spe-17 (Spermatogenesis-defective protein spe-17)
- spe-39 (Spermatogenesis-defective protein 39)
- spe-19 (CX domain-containing protein)
- spe-4 (Presenilin spe-4)
- ife-1 (Eukaryotic translation initiation factor 4E-1;eIF-4F 25 kDa subunit)
- spe-15 (Myosin VI cargo binding domain-containing protein;Myosin motor domain-containing protein)
- spe-29 (uncharacterized protein)
- spe-12 (uncharacterized protein)
- spe-10 (Palmitoyltransferase spe-10)
- spe-8 (Spermatocyte protein spe-8)
- spe-27 (Spermatocyte protein spe-27)
- sqv-8 (Galactosylgalactosylxylosylprotein 3-beta-glucuronosyltransferase sqv-8)
